DGIdb Drug Targets 2026
Organism: Homo sapiens
Source: Harmonizome
Sets of proteins targeted by drugs by data aggregation

FFAR4, FFAR1 (GW9508)
SMAD3, ATXN2, GMNN (FANGCHINOLINE)
ADAMTS5 (AGG-523)
CASP8 (Z-IETD-FMK)
ADRB2 (ISOETHARINE HYDROCHLORIDE)
AGTR1 (MUSCLE RELAXANT)
G6PD (SULFACETAMIDE)
BRDT, BRD3, BRD2, BRD4, PLK1 (WNY0824)
RORB, ADRA2C (ALL-TRANS-4-OXO-RETINOIC ACID)
PKD2L1, SMN2, SMN1, DRD1 (PHENAMIL)
HCRTR1, HCRTR2, CYP1A2, CYP2D6 (SB-334867)
GPR37 (NEUROPEPTIDE HEAD ACTIVATOR)
ADRA2B, ADRA2C (OPC-28326)
ERBB3, ERBB4, ERBB2, EGFR, AR (DIMETHYLCURCUMIN)
FST, BAX (RECOMBINANT INHIBIN)
CNR2, CNR1, GPR55, HPGD, ALDH1A1, VDR (2-ARACHIDONOYLGLYCEROL; An endocannabinoid and an endogenous agonist of the cannabinoid receptors (CB1 and CB2). It is an ester formed from omega-6-arachidonic acid and glycerol. (Chemical Entities of Biological Interest Ontology, CHEBI_52392))
PIK3CD (IC-87114)
C5AR1 (NDT9513727)
NFE2L2, AR (TRIFLUMIZOLE)
BACE1 (LY3202626)
PTPRC, PTH, DDIT3, PLAU, BDNF (PROTEIN KINASE INHIBITOR; An EC 2.7.* (P-containing group transferase) inhibitor that interferes with the action of protein kinases. (Chemical Entities of Biological Interest Ontology, CHEBI_37699))
AR (GSK2849466)
PRL, HTR1A, KCNH2, ALDH1A1 (BUSPIRONE HYDROCHLORIDE)
ACTB, CYP19A1 (ENVIRONMENTAL ESTROGEN)
MYLK2, EIF2AK3 (GSK2606414)
APP (3,5-DICAFFEOYLQUINIC ACID)
ADRA2A, ADRA1A (ERGOLOID MESYLATES, USP)
HTR4, HTR3D, HTR3E, HTR3C, HTR3B, HTR3A (MOSAPRIDE)
ADRA1D, ADRB1 (METOPROLOL SUCCINATE)
OXER1, ALOX5 (5-OXO-ETE; An oxoicosatetraenoic acid having a 5-oxo group; and (6E)-, (8Z), (11Z)- and (14Z)-double bonds. (Chemical Entities of Biological Interest Ontology, CHEBI_52449))
